Set: PMC7064337-elife-51373-supp1.xlsx-SUZ12 Targets shPHF19-List Of 567 Genes Marked By SUZ12 ChIPseq Iafter PHF19 KD shPHF19 AR
Species: Homo sapiens
Database: Enrichr library Rummagene transcription factors
Study: PMC7064337
Set type: gene sets mined from supplementary tables of open-access papers
Resource: https://rummagene.com/

Genes (459):
FLRT2, FOXF1, NSG1, NTNG2, PRUNE2, PHF24, C2CD4B, ALX4, SVEP1, TESC, MKX, COL4A2, KCNJ4, OVOL1, SRP68, ICOSLG, CDK6, EMILIN2, KCNK4, ACHE, KCNS2, ZBTB16, SEMA5B, GSC, SV2C,
DGKI, RASGRP2, BARHL1, TTC9B, TTLL9, STMN3, LMX1B, NKX1-2, TMEM151B, BEGAIN, GFI1, EMX2, PAX7, CACNA2D1, TGFBR3L, WNT6, CDH22, CTXND1, SHE, PPP2R2C, IGF2BP1, TCHH, PRDM12, RSPO3, CACNA1B,
PROK2, WDR86, SNAPC2, SOX5, PGR, CCDC177, FSTL4, SHC2, OVOL2, AARS2, CCND2, NPAS1, SRD5A2, APC2, NPTX2, WNT1, CMPK2, CHRNB2, SSTR2, MAP6, EGLN3, MSX1, TMPRSS2, PLXNA4, SLC15A1,
NOTUM, TSPEAR, SLC40A1, LDLRAD4, FXYD6, KIF26A, PGBD5, RHBDL3, SHC3, LHX5, ENTREP2, SHH, GRM8, INA, IKZF3, SNTB1, KANK4, BHLHE41, TIPE3, IGDCC3, ZNF423, PHACTR1, CNTFR, PTPRU, SKOR1,
FGFR3, MYO5B, COL15A1, SYT2, SP8, LHX6, KCNK13, UNC5A, EYA4, GNAO1, RGS6, LYPD1, PSD2, ABHD12B, HUNK, COL5A3, COL9A3, SLC26A5, PAX5, NIM1K, ARHGEF7, KCNQ3, NGFR, MECOM, ONECUT3,
TMOD1, FSCN2, PPARGC1A, HTRA3, MMP25, ONECUT2, APCDD1, TRIM67, EDARADD, GATA5, SCRT1, SLC7A10, CBX4, SLC30A3, DRC5, SLC1A2, EGR4, LPL, PLCL1, CATSPERZ, PTH1R, SLC45A2, NPR1, FEZF2, RAP1GAP,
INHBB, HS3ST6, CTTNBP2, ESRP1, KCNK12, FAM20A, GRM4, DLGAP3, ZFHX4, RFX4, SYT6, LAD1, CBFA2T3, PYGL, HIC1, GABBR2, ANO1, CFAP73, ADCYAP1, DRAXIN, WTIP, CLDN7, GDF7, KANK3, SAMD11,
ZNF469, LINC02210-CRHR1, BMP6, PLCXD3, ILDR2, DNER, HCN4, KIF1A, GRIN2C, OLIG1, SNCAIP, COL19A1, DOC2B, TMEM59L, NKAIN1, CACNA2D3, VWA5B2, GRIN1, PELI2, GLI3, FAM174B, TNXA, KLF15, PIP5K1B, SLC7A2,
WRAP73, FZD8, DHH, RNF39, CCDC85A, BSX, CHD5, TMEM181, CACNA1G, SLC26A1, TC2N, MNX1, EMX1, CPZ, MSI1, MAFA, ADAMTS8, PSD, FOXI3, FAM120B, ADGRA1, IKZF1, ISM1, EBF3, VGLL2,
TM6SF1, BMP7, CDK5R2, KCNH3, GCGR, CAMK2B, THPO, NEFL, TUBB2B, KLK10, KCNN1, NKX2-2, HTR6, AMN, EGR3, DLGAP4, SCARF2, THBS4, DNAJC22, PTPRN2, NOTO, IRX3, CXXC5, SLC16A8, SULF2,
EN2, FOXQ1, DUSP15, FIBCD1, JSRP1, AMH, ALOX5, PCSK9, IRX5, TNXB, ESR1, ABO, KCNQ2, HAND1, CRABP1, ABLIM2, IL20RA, INSYN1, GNG2, LEF1, FEV, SLC1A3, CHRD, PDGFA, LINGO3,
CBX8, LBX1, GDNF, ROBO3, GBX1, PKNOX2, MACROD1, SOX21, KCTD1, LGR5, PRDM6, GALR2, FXYD6P3, PCDH1, CABP1, ABR, LMO1, TP73, SDK2, FOXC1, TINCR, BICDL2, COL4A1, NUBPL, RASGEF1B,
GRIK5, LHX4, IRF8, NPAS3, GNA14, FOXA2, PRR35, HYDIN, CHRNA3, ZBTB7C, DLX3, EPHA8, DUSP4, CABP7, ACOXL, FAM131B, GRHL2, GJC3, GRID1, TRIB2, ZFPM1, BCL11A, TJP1, CADM3, ECE2,
BARX1, GNAL, ISLR2, ARID3C, MAEL, UNC5B, GGTA1, TMEM178B, SLC6A4, PVALB, RET, ZDHHC22, COL2A1, EFNA2, ATF3, SOX18, IGF2BP3, PLXNC1, ARX, OPRD1, MAD2L2, NEUROD2, SCUBE2, ATP6V1C2, FGF8,
GUCY1A2, CYP26B1, IGFBP3, ANO2, TBX1, IDUA, SYK, GJD2, FOXF2, RIPOR2, HAPLN2, AKAP6, SLC9A3, SATB1, SOX2, CCK, TMEM121B, IGF2, CAMK2N2, PRKG1, WNT7A, FOXB1, NFATC1, HR, FGF18,
EFNA3, PDE4DIP, MAPK4, GJB6, WNT9B, PDE8B, RPRML, STUM, DLL1, BCL11B, PHF21B, LTK, LRP2, CYS1, CHST8, CNPY1, CRHR1, ST14, ADRA1A, EPOP, LRRC26, NEUROG2, SLC43A1, CRYBA2, ALKAL1,
CUX2, FOXL2, CRTAC1, MARVELD3, FOXB2, ADAMTS7, CNR1, HS6ST3, RSPO1, LINGO1, MDGA2, NPNT, SLC35F1, SLC30A2, KCTD16, FGFR2, AHRR, RDH8, ALK, RTN4RL1, FGF9, NR3C2, KLHL35, SLC35D3, FDXR,
NDRG4, NEUROG1, NRCAM, LHX3, FNDC1, HAP1, MIXL1, C2CD4C, BMP4, HES3, FOXP2, LRP4, DPYSL5, RORA, FLT4, RARB, NPTX1, CFAP77, FBXL16, RTN4RL2, EBF1, IHH, RUNX1T1, AGAP2, COMP,
SLC8A3, MYOCD, LBH, SOX7, LHX2, RTN1, PAX2, HRK, FGF3
